Disease: primary ovarian insufficiency 15
Species: Xenopus tropicalis
Database: Alliance of Genome Resources disease annotations
Description: A primary ovarian insufficiency that is characterized by onset of oligomenorrhea in the third decade of life, with small ovaries, reduced number of follicles, and elevated gonadotropic hormones and that has material basis in homozygous mutation in the FANCM gene on chromosome 14q21.
Identifier: DOID:0080872
Synonyms: POF15; premature ovarian failure 15
Parent terms: is a autosomal recessive disease; is a primary ovarian insufficiency
Evidence codes: IEA electronic annotation

Associated genes (1):
- fancm (FA complementation group M): implicated via orthology, IEA based on FANCM (Hsa)
